Organism: Homo sapiens
Source: ChEA3 tissue library, retina
Content: genes co-expressed with the factor in samples of this tissue

Co-expressed genes (300):
ZNF711, ZNF154, RAB11FIP1P1, ASXL3, TCP11X2, DPY19L3, PCDH19, ZNF551, ZMAT1, NXF2B, ZNF417, MAGEE2, ZNF135, DNMT3B, PEG3, ZNF559, LUC7L3, DDX17, ZNF397, NEXMIF, ZNF558, CDH20, POGZ, YPEL1, DACH2,
ARK2C, MBTD1, VASH2, WSB1, MTMR4, ZNF738, ZIK1, RRN3P1, TMTC2, GTF2IP1, ZIC3, ZNF559-ZNF177, ZNF776, SMIM17, ADAMTS18, BNIP3P9, ZNF662, KIAA0408, ZNF532, ARMCX4, CARD8, GNG2, SEPTIN3, RBM5, RP5-981L23.2,
SUGP2, INTS6L, PAK5, PAK3, DRP2, NCAN, MTCYBP21, CBLN2, DNAAF9, MSI2, NCBP3, MSL1, NHS, GRIA2, SLC7A3, PAXBP1, CELF2, ZNF117, LUC7L, ZNF521, PTPRD, OGT, GOLGA6L9, SEZ6L, CECR2,
NUDT11, ULK2, RNPC3, ZNF337, NOVA2, MTCL2, ZNF606, SEMA6A, NCAM1, CD24, RP3-389A20.5, RPAIN, TIA1, PKIA, TMEM121B, ATAT1, VSTM2B, SHISA7, GPR173, CTC-325H20.7, LRRTM2, PAX6, SPIN3, ZKSCAN2, MEX3A,
STMN1, KIDINS220, KLHL14, RALGAPA2, ARGLU1, CLK1, HUNK, RIMKLB, PCYT1B, MUM1, CTD-3018O17.5, TTC3, GTF2IP4, C2CD5, MTND6P21, RNF144A, KIF5C, PARP6, TTC14, PCDH11X, WASH5P, RIBC2, PTPRO, DMTF1, ZNF841,
ERV3-1, PNISR, FNBP1L, ZIM2, PGM2L1, ZNF594, NES, ZNF300, TTC28, CTC-360J11.4, ZNF781, ZC2HC1A, TP53BP1, CTD-2542C24.3, USP43, LRRN3, XPR1, ZNF84, HNRNPA3, CNR1, GABPB1, RIMS3, RP11-266L9.6, TRIM67, SENP7,
ZNF248, SOX2, ZNF133, ZNF266, SCUBE3, RALGPS1, NXF4, CBFA2T2, GPRASP3, PAFAH1B1, RP11-182J1.14, STX16-NPEPL1, HMGN2P15, SCN2A, C14orf132, TEX14BP, NWD2, SMARCE1, WASF1, MARCHF6, HNRNPDL, ZNF833P, SLC4A8, REEP1, PREX1,
DCAF7, CUX2, ZCCHC12, ABAT, GDPD2, RBFOX2, ZNF439, TTLL9, HNRNPA2B1, MOB3B, SRSF11, IPO5P1, ZNF737, MAGEA8, CELF5, UBXN7, THOC1, NBPF12, TMTC4, BACH2, CCP110, OLIG2, VANGL2, HDX, RBM25,
FAR2P2, SLC25A27, SFPQ, RP11-242D8.2, TMSB15A, CEP95, ZNF334, AC006115.6, RBM39, MYEF2, ONECUT2, DSCAM, SORCS1, TFAP2C, HNRNPA1, ZDHHC8BP, ZSCAN29, ANKRD10, RP1-20N2.7, NREP, L3MBTL1, TFAP2B, RBM41, NLGN4X, POLI,
ZSWIM5, NHLRC3, MAGOH2P, SESTD1, ZNF211, SCML2P2, ZNF682, ZNF207, CREBZF, ZNF160, OGA, SRSF6, RBMX, KIZ, MAPK8, NALF2, ZNF43, SPRY3, ZNF550, NKTR, RP11-258C19.4, DLG3, LTN1, WDR48, CACNG4,
DCX, GREB1L, PLPPR1, SMAD4, TMEM35A, PIP4K2B, SRSF5, WDR19, CENPVL1, RP11-141O19.1, STON1, ZNF69, MED28, DTX4, CCDC14, ZNF587, OSGEP, CCDC88A, TEKT1, RP11-293D9.2, SS18L1, HECTD2, CPNE4, CALM2, NOL4,
RP11-420K14.3, MSANTD3-TMEFF1, ZFP90, ZC3H13, STAG3, ARHGAP21, EIF4G2, ELAVL3, H3-3A, HNRNPH1, NASP, PTPRZ1, RHBDL3, MTERF4, CD200, MSTN, DACH1, ZFP3, SRGAP3, RP11-420K14.2, AIF1L, RBM4B, BRWD3, NSD3, UPF3A

Transcription factor: ZNF528 (zinc finger protein 528)
